microRNA set: glutamate-cysteine ligase activity (GO:0004357)
Species: Rattus norvegicus
Database: miEAA, GO Annotations indirect mature

microRNAs (1):
rno-miR-1-3p
